Drugs and their targets in the Therapeutic Target Database (DSigDB)
Organism: Homo sapiens

CHEMBL410556: inhibitor of AVPR1B, AVPR1A, OXTR
d[Lys8(5/6-Flu)]VT: inhibitor of AVPR1B, AVPR1A, OXTR
CHEMBL405210: inhibitor of AVPR1B, AVPR1A, OXTR
DNC001504: antagonist of AVPR2
YM-35278: inhibitor of AVPR2
Lixivaptan: inhibitor of HDC; drug s of HDC, AVPR2; antagonist of AVPR2
AGN-PC-0MUXQL: antagonist of AVPR2
Adiuretin: agonist of AVPR2; drug s of AVPR2; stimulator of AVPR2
Satavaptan: antagonist of AVPR2; drug s of AVPR2
Vasopressina: agonist of AVPR2; drug s of AVPR2
UNII-VX2GBO4I0V: inhibitor of AVPR2
Tolvaptan: antagonist of CRHR1, AVPR2; drug s of AVPR2
UNII-GIE06H28OX: inhibitor of AVPR2, OXTR
(-)-Catechin gallate: inhibitor of BACE1, FASN; drug s of BACE1
Carbocyclic Peptidomimetic: inhibitor of BACE1, CTSD; drug s of BACE1
KMI-538: inhibitor of BACE1; drug s of BACE1
CHEMBL291784: inhibitor of BACE1
Dieckol: inhibitor of BACE1; drug s of BACE1
CHEMBL390456: inhibitor of BACE1; drug s of BACE1
Triphloroethol A: inhibitor of BACE1; drug s of BACE1
KMI-596: inhibitor of BACE1; drug s of BACE1
KMI-494: inhibitor of BACE1; drug s of BACE1
4-(4'-Fluorobenzyl)piperidine: inhibitor of BACE1; drug s of BACE1
N-(1-Benzylpiperidin-4-Yl)-4-Sulfanylbutanamide: inhibitor of BACE1; drug s of BACE1
CHEMBL244416: inhibitor of BACE1, ACHE; drug s of BACE1
CHEMBL404150: drug s of BACE1
7-Phloroethol: inhibitor of BACE1; drug s of BACE1
Kushenol A: inhibitor of BACE1; drug s of BACE1
KMI-172: inhibitor of BACE1; drug s of BACE1
N~3~-(3-Pyridin-3-Ylbenzyl)pyridine-2,3-Diamine: inhibitor of BACE1; drug s of BACE1
Eckol: inhibitor of BACE1; drug s of BACE1
(2S)-2'-methoxykurarinone: inhibitor of BACE1; drug s of BACE1
SureCN5222560: inhibitor of BACE1; drug s of BACE1
GRL-7234: inhibitor of BACE1, CTSD; drug s of BACE1
AGN-PC-00S7ZM: inhibitor of BACE1; drug s of BACE1
Kurarinone: inhibitor of BACE1, SLC5A1, SLC5A2; drug s of BACE1
CHEMBL255750: inhibitor of BACE1; drug s of BACE1
Phlorofucofuroeckol A: inhibitor of BACE1; drug s of BACE1
79707-12-3: inhibitor of BACE1; drug s of BACE1
leachianone A: inhibitor of BACE1; drug s of BACE1
